# late endosome to Golgi transport

Organism: Mus musculus
Source: Gene Ontology annotations
Aspect: biological process
Evidence codes: IBA biological aspect of ancestor; IEA electronic annotation; IMP mutant phenotype; ISO sequence orthology; ISS sequence or structural similarity

The directed movement of substances from late endosomes to the Golgi.

Genes annotated directly (6):
- Ap5z1 (adaptor-related protein complex 5, zeta 1 subunit): acts upstream of or within, IMP PMID:30930081
- Gcc2 (GRIP and coiled-coil domain containing 2): involved in, ISS; IBA; IEA; ISO
- Rab7b (RAB7B, member RAS oncogene family): involved in, ISS; IEA; ISO
- Sgsm2 (small G protein signaling modulator 2): involved in, IEA; ISO
- Snx12 (sorting nexin 12): involved in, IBA
- Snx3 (sorting nexin 3): involved in, IBA

Identifier: GO:0034499
Synonyms: prevacuolar endosome to Golgi transport; PVE to Golgi transport
Parent terms: is a retrograde transport, endosome to Golgi; is a Golgi vesicle transport
